# positive regulation of JUN kinase activity

Organism: Xenopus laevis
Source: Gene Ontology annotations
Aspect: biological process
Evidence codes: ISO sequence orthology

Any process that activates or increases the frequency, rate or extent of JUN kinase activity.

Genes annotated directly (1):
- fzd4.S (frizzled class receptor 4 S homeolog): acts upstream of or within, ISO PMID:11044615

Identifier: GO:0043507
Synonyms: positive regulation of JUNK activity; up regulation of JNK activity; up-regulation of JNK activity; upregulation of JNK activity
Parent terms: is a positive regulation of MAP kinase activity; is a regulation of JUN kinase activity
